Relations of Homo sapiens HOXB13 in curated interaction databases, through Pathway Commons

HOXB13 interacts with ALX4 (IntAct/BioGRID) [PMID 20211142]; AR (BioGRID) [PMID 35785414]; DCAF6 (BioGRID) [PMID 36688959]; DDX39A (BioGRID) [PMID 32393512]; EED (BioGRID) [PMID 24457600]; ELK1 (IntAct/BioGRID) [PMID 20211142]; FOXA2 (IntAct/BioGRID) [PMID 25609649]; FOXC2 (IntAct/BioGRID) [PMID 25609649]; FOXE1 (IntAct/BioGRID) [PMID 25609649]; FOXF1 (IntAct/BioGRID) [PMID 25609649]; FOXG1 (BioGRID) [PMID 25609649]; FOXS1 (IntAct/BioGRID) [PMID 25609649]; HOXD4 (IntAct/BioGRID) [PMID 20211142]; IRF4 (IntAct/BioGRID) [PMID 20211142]; KAT5 (IntAct) [PMID 32814053]; LMO3 (IntAct) [PMID 32814053]; MEIS1 (HPRD) [PMID 9343407]; POU2F1 (IntAct/BioGRID) [PMID 20211142]; PRKCA (IntAct) [PMID 32814053]; RNF2 (BioGRID) [PMID 24457600]; SETDB1 (IntAct) [PMID 32814053]; TEAD2 (IntAct/BioGRID) [PMID 25609649]; TOP3B (BioGRID) [PMID 35748872]; YWHAG (IntAct) [PMID 32814053]; ZNF490 (IntAct/BioGRID) [PMID 20211142].